Disease: Lipogranuloma
Species: Homo sapiens
Database: DisGeNET, all sources
UMLS: C1704214
Class: Disease or Syndrome

Score 0.1 to 0.3 (1):
- ASAH1 (N-acylsphingosine amidohydrolase 1)

Score below 0.1, mostly text-mined (8):
- BRAF (B-Raf proto-oncogene, serine/threonine kinase)
- IL10 (interleukin 10)
- IL17A (interleukin 17A)
- LGALS9 (galectin 9)
- S100A1 (S100 calcium binding protein A1)
- S100B (S100 calcium binding protein B)
- SPP1 (secreted phosphoprotein 1)
- CD163 (CD163 molecule)
